Organism: Saccharomyces cerevisiae
Source: YeastEnrichr library KEGG 2019
Set type: genes taking part in a curated pathway

Genes (30):
- MNS1 (mannosyl-oligosaccharide 1,2-alpha-mannosidase)
- CAX4 (dolichyldiphosphatase)
- ALG13 (N-acetylglucosaminyldiphosphodolichol N-acetylglucosaminyltransferase catalytic subunit ALG13)
- SEC59 (dolichol kinase)
- ALG12 (dolichyl-P-Man:Man(7)GlcNAc(2)-PP-dolichol alpha-1,6-mannosyltransferase)
- STT3 (dolichyl-diphosphooligosaccharide--protein glycosyltransferase subunit STT3)
- DPM1 (dolichyl-phosphate beta-D-mannosyltransferase)
- ALG11 (alpha-1,2-mannosyltransferase ALG11)
- ALG2 (GDP-Man:Man(1)GlcNAc(2)-PP-dolichol alpha-1,3-mannosyltransferase)
- MNL2 (putative mannosidase MNL2)
- OST1 (dolichyl-diphosphooligosaccharide--protein glycotransferase subunit OST1)
- ALG8 (dolichyl-P-Glc:Glc1Man(9)GlcNAc(2)-PP-dolichol alpha-1,3-glucosyltransferase)
- WBP1 (dolichyl-diphosphooligosaccharide-protein glycotransferase)
- ALG7 (UDP-N-acetylglucosamine--dolichyl-phosphate N-acetylglucosaminephosphotransferase)
- SWP1 (dolichyl-diphosphooligosaccharide-protein glycotransferase)
- CWH41 (mannosyl-oligosaccharide glucosidase)
- OST3 (dolichyl-diphosphooligosaccharide--protein glycotransferase OST3)
- ALG14 (N-acetylglucosaminyldiphosphodolichol N-acetylglucosaminyltransferase anchoring subunit ALG14)
- OST4 (olichyl-diphosphooligosaccharide--protein glycotransferase OST4)
- OST2 (dolichyl-diphosphooligosaccharide-protein glycotransferase)
- ALG9 (dolichyl-P-Man:Man(6)GlcNAc(2)-PP-dolichol alpha-1,2-mannosyltransferase)
- ALG1 (chitobiosyldiphosphodolichol beta-1,4 mannosyltransferase)
- DIE2 (dolichyl-P-Glc:Glc(2)Man(9)GlcNAc(2)-PP-dolichol alpha-1,2- glucosyltransferase)
- OST6 (dolichyl-diphosphooligosaccharide--protein glycotransferase)
- OST5 (dolichyl-diphosphooligosaccharide--protein glycotransferase subunit)
- ALG3 (dolichyl-P-Man:Man(5)GlcNAc(2)-PP-dolichol alpha-1,3-mannosyltransferase)
- ROT2 (glucan 1,3-alpha-glucosidase ROT2)
- ALG6 (dolichyl-P-Glc:Man(9)GlcNAc(2)-PP-dolichol alpha-1,3-glucosyltransferase)
- ALG5 (dolichyl-phosphate beta-glucosyltransferase)
- DFG10 (putative polyprenol reductase)

Gene set: N-Glycan biosynthesis
